IP6K2 (Homo sapiens): relations recorded in curated interaction databases

IP6K2 interacts with CCT6A (IntAct/BioGRID) [PMID 30021884]; GABRR1 (BioGRID) [PMID 16999686]; GTPBP6 (BioGRID) [PMID 26186194]; HSP90AA1 (IntAct/DIP/BioGRID) [PMID 18195352]; HSP90AB1 (BioGRID) [PMID 18195352]; IP6K1 (BioGRID) [PMID 33961781]; LNX2 (IntAct/BioGRID) [PMID 21516116, 29892012, 31515488]; MEOX2 (IntAct/BioGRID) [PMID 25416956]; PGK2 (IntAct/BioGRID) [PMID 28514442, 33961781]; PLOD3 (IntAct/BioGRID) [PMID 32296183]; PLSCR1 (IntAct/BioGRID/HPRD) [PMID 16189514]; RBPMS (IntAct/BioGRID) [PMID 25416956]; RHOU (IntAct/BioGRID) [PMID 28514442]; RIGI (BioGRID) [PMID 32513696]; RPS27A (DIP) [PMID 21262846]; TP53 (IntAct/DIP) [PMID 21078964]; TRAF2 (BioGRID) [PMID 17379600]; TRIM25 (BioGRID) [PMID 29117863]; UBA52 (DIP) [PMID 21262846]; UBB (DIP) [PMID 21262846]; UBC (IntAct/DIP) [PMID 21262846]; UNK (BioGRID) [PMID 25737280]; ZBTB2 (IntAct/BioGRID) [PMID 32296183].